Organism: Xenopus tropicalis
Source: Alliance of Genome Resources disease annotations
Evidence codes: IEA electronic annotation

Associated genes (1):
- nfkb2 (nuclear factor of kappa light polypeptide gene enhancer in B-cells 2): implicated via orthology, IEA based on NFKB2 (Hsa)

Disease: common variable immunodeficiency 10
A common variable immunodeficiency that has material basis in heterozygous mutation in the NFKB2 gene on chromosome 10q24.
Identifier: DOID:0081152
Synonyms: common variable immunodeficiency with central adrenal insufficiency; CVID10; DAVID; deficit in anterior pituitary function and variable immunodeficiency; NFKB2-RELATED DISORDER
Parent terms: is a autosomal dominant disease; is a common variable immunodeficiency
